Phenotype: Hypoplasia of the tooth germ
Species: Homo sapiens
Database: Human Phenotype Ontology gene annotations
Description: Developmental hypoplasia of the tooth germ, i.e., of the structure that forms in odontogenesis that will develop into a tooth.
Identifier: HP:0006353
Synonyms: Decreased size of tooth bud; Decreased size of tooth germ; Hypotrophic tooth germ; Small tooth bud; Small tooth germ
Parent terms: is a Hypoplasia of teeth

Genes with this phenotype in their diseases (1):
- IFIH1 (interferon induced with helicase C domain 1): Singleton-Merten syndrome 1 (OMIM:182250)
